Organism: Homo sapiens
Source: Harmonizome dataset GeneRIF Biological Term Annotations
Set type: biological term
Association: gene-biological term associations from literature-supported statements describing functions of genes
Measurement: association by literature curation

Genes (39):
- AGR3 (anterior gradient 3, protein disulphide isomerase family member)
- AGR2 (anterior gradient 2, protein disulphide isomerase family member)
- LYPD3 (LY6/PLAUR domain containing 3)
- IL21 (interleukin 21)
- GATA3 (GATA binding protein 3)
- CDK6 (cyclin dependent kinase 6)
- ATP7A (ATPase copper transporting alpha)
- MIR26B (microRNA 26b)
- HSP90B1 (heat shock protein 90 beta family member 1)
- AKT2 (AKT serine/threonine kinase 2)
- MED12 (mediator complex subunit 12)
- SRC (SRC proto-oncogene, non-receptor tyrosine kinase)
- AGTR1 (angiotensin II receptor type 1)
- PRAME (PRAME nuclear receptor transcriptional regulator)
- ESR2 (estrogen receptor 2)
- SHBG (sex hormone binding globulin)
- AR (androgen receptor)
- NR5A2 (nuclear receptor subfamily 5 group A member 2)
- CDKN1B (cyclin dependent kinase inhibitor 1B)
- AGTR2 (angiotensin II receptor type 2)
- NCOA3 (nuclear receptor coactivator 3)
- ERBB2 (erb-b2 receptor tyrosine kinase 2)
- ERBB3 (erb-b2 receptor tyrosine kinase 3)
- XRCC6 (X-ray repair cross complementing 6)
- IRS1 (insulin receptor substrate 1)
- NUPR1 (nuclear protein 1, transcriptional regulator)
- CYP19A1 (cytochrome P450 family 19 subfamily A member 1)
- PTGS2 (prostaglandin-endoperoxide synthase 2)
- PRKDC (protein kinase, DNA-activated, catalytic subunit)
- FOXA1 (forkhead box A1)
- AHR (aryl hydrocarbon receptor)
- TFAP2C (transcription factor AP-2 gamma)
- XDH (xanthine dehydrogenase)
- PGR (progesterone receptor)
- IGF1R (insulin like growth factor 1 receptor)
- ATP7B (ATPase copper transporting beta)
- CD151 (CD151 molecule (Raph blood group))
- ESR1 (estrogen receptor 1)
- DAG1 (dystroglycan 1)

Gene set: oestrogen
